Organism: Homo sapiens
Source: Harmonizome dataset CCLE Cell Line Gene Mutation Profiles
Set type: cell line
Association: gene-cell line associations by mutation of gene in cell line
Measurement: gene mutation by hybrid capture sequencing

Genes (74):
AAK1, ADAM28, ADGRG4, AKAP12, AKAP9, ALPK1, ALS2, AURKC, CARD11, CDK11B, CHEK1, CIC, CIT, CLTCL1, CNTN6, CXCL12, CYFIP1, EDN1, EP300, EPHA6, ETV1, FLI1, FMN2, FN1, FOXP1,
GLI2, GRIA3, GUCY2C, HIF1A, HSP90B1, ILK, INSRR, ITPR2, KLK7, MAML3, MAP3K14, MAPKBP1, MSH3, NCAM1, NCOA3, NEK3, NFIA, NLRP1, NOTCH4, NPR1, NR1H2, NUP98, PAX3, PCDH15, PGR,
PIK3C2A, PIK3C2G, PIKFYVE, PRKDC, PTCH1, RAD51, RASGRF1, RECQL4, RPS6KA5, RPS6KL1, SGK3, SRPK1, STK31, TEC, TENM1, TESK2, TRIP11, TRPM7, TSC1, TTN, UBE3B, VEGFC, WNK4, XPA

Set: JK1
